HP_OBSESSIVE_COMPULSIVE_TRAIT
Homo sapiens, MSigDB 2026.2.Hs, Human Phenotype Ontology

Obsessive-compulsive trait. The presence of one or more obsessive-compulsive personality traits. Obsessions refer to persistent intrusive thoughts, and compulsions to intrusive behaviors, which the affected person experiences as involuntary, senseless, or repugnant. [https://orcid.org/0000-0002-0736-9199, PMID:35230863]

Exact source: HP:0008770

Members (41):
- GABRD (gamma-aminobutyric acid type A receptor subunit delta)
- SNRPN (small nuclear ribonucleoprotein polypeptide N)
- SCN1B (sodium voltage-gated channel beta subunit 1)
- STX1B (syntaxin 1B)
- USP7 (ubiquitin specific peptidase 7)
- MLXIPL (MLX interacting protein like)
- ADGRV1 (adhesion G protein-coupled receptor V1)
- SLC1A1 (solute carrier family 1 member 1)
- SCN2A (sodium voltage-gated channel alpha subunit 2)
- GATAD2B (GATA zinc finger domain containing 2B)
- FMO3 (flavin containing dimethylaniline monoxygenase 3)
- PANK2 (pantothenate kinase 2)
- YWHAG (tyrosine 3-monooxygenase/tryptophan 5-monooxygenase activation protein gamma)
- GABRA1 (gamma-aminobutyric acid type A receptor subunit alpha1)
- PRRT2 (proline rich transmembrane protein 2)
- SLC45A1 (solute carrier family 45 member 1)
- ASCC3 (activating signal cointegrator 1 complex subunit 3)
- UBR5 (ubiquitin protein ligase E3 component n-recognin 5)
- NDN (necdin, MAGE family member)
- ELN (elastin)
- GABRG2 (gamma-aminobutyric acid type A receptor subunit gamma2)
- SGSM3 (small G protein signaling modulator 3)
- OCA2 (OCA2 melanosomal transmembrane protein)
- CPA6 (carboxypeptidase A6)
- HCN1 (hyperpolarization activated cyclic nucleotide gated potassium channel 1)
- FGF13 (fibroblast growth factor 13)
- SYNGAP1 (synaptic Ras GTPase activating protein 1)
- RNU5B-1 (RNA, U5B small nuclear 1)
- TIAM1 (TIAM Rac1 associated GEF 1)
- AMOTL1 (angiomotin like 1)
- CBS (cystathionine beta-synthase)
- PCDH19 (protocadherin 19)
- MAGEL2 (MAGE family member L2)
- SGCE (sarcoglycan epsilon)
- ASH1L (ASH1 like histone lysine methyltransferase)
- DMPK (DM1 protein kinase)
- SLC32A1 (solute carrier family 32 member 1)
- SCN1A (sodium voltage-gated channel alpha subunit 1)
- TRIO (trio Rho guanine nucleotide exchange factor)
- SCN9A (sodium voltage-gated channel alpha subunit 9)
- FMR1 (fragile X messenger ribonucleoprotein 1)
